Organism: Homo sapiens
Source: miEAA, GO Annotations indirect mature

microRNAs (57):
hsa-miR-6859-5p, hsa-miR-3916, hsa-miR-30a-5p, hsa-miR-3185, hsa-miR-3622b-5p, hsa-miR-548at-5p, hsa-miR-296-3p, hsa-miR-222-3p, hsa-miR-4772-5p, hsa-miR-302f, hsa-miR-125a-5p, hsa-miR-3919, hsa-miR-1251-3p, hsa-miR-1271-5p, hsa-miR-4642, hsa-miR-19b-2-5p, hsa-miR-4735-3p, hsa-miR-96-5p, hsa-miR-219b-3p, hsa-miR-7112-5p, hsa-miR-26b-5p, hsa-miR-5580-3p, hsa-miR-3125, hsa-miR-100-5p, hsa-miR-18b-5p,
hsa-miR-4684-5p, hsa-miR-9-5p, hsa-miR-5579-5p, hsa-miR-5011-5p, hsa-miR-6089, hsa-miR-361-3p, hsa-miR-19a-5p, hsa-miR-182-5p, hsa-miR-6885-3p, hsa-miR-4768-3p, hsa-miR-19b-1-5p, hsa-miR-935, hsa-miR-664b-3p, hsa-miR-1277-5p, hsa-miR-190a-3p, hsa-miR-3123, hsa-miR-18a-5p, hsa-miR-2052, hsa-miR-1296-5p, hsa-miR-579-3p, hsa-miR-3675-3p, hsa-miR-383-5p, hsa-miR-6771-3p, hsa-miR-1301-3p, hsa-miR-410-3p,
hsa-miR-4433a-3p, hsa-miR-196a-5p, hsa-miR-5008-5p, hsa-miR-4670-3p, hsa-miR-16-5p, hsa-miR-548c-3p, hsa-miR-361-5p

microRNA set: cellular response to arsenite ion (GO:1903843)
